Organism: Caenorhabditis elegans
Source: Gene Ontology annotations
Aspect: cellular component
Evidence codes: IBA biological aspect of ancestor

Genes annotated directly (2):
- scc-2 (Nipped-B-like protein scc-2): part of, IBA
- mau-2 (Maternal uncoordinated protein 2): part of, IBA

GO term: Scc2-Scc4 cohesin loading complex
A eukaryotically conserved heterodimeric protein complex (comprising adherin and the chromatid cohesion factor MAU2/Scc4/Ssl3) required for the loading of a cohesin, complex onto DNA.
Identifier: GO:0090694
Synonyms: Mis4-Ssl3 cohesin loading complex
Parent terms: is a SMC loading complex
